# membrane repolarization during SA node cell action potential

Organism: Macaca mulatta
Source: Gene Ontology annotations
Aspect: biological process
Evidence codes: IEA electronic annotation

The process in which an SA node cardiac muscle cell membrane potential changes in the direction from the positive membrane potential at the peak of the action potential towards the negative resting potential.

Genes annotated directly (1):
- KCNA5 (potassium voltage-gated channel subfamily A member 5): involved in, IEA

Identifier: GO:0086052
Synonyms: membrane repolarization involved in regulation of SA node cardiac muscle cell action potential; membrane repolarization involved in regulation of SAN cardiac muscle cell action potential; membrane repolarization involved in regulation of sinoatrial node cardiac muscle cell action potential
Parent terms: is a membrane repolarization during cardiac muscle cell action potential; part of SA node cell action potential
